# dihydroorotate dehydrogenase (quinone) activity

Organism: Macaca mulatta
Source: Gene Ontology annotations
Aspect: molecular function
Evidence codes: IEA electronic annotation

(S)-dihydroorotate + a quinone = orotate + a quinol.

Genes annotated directly (2):
- DHODH (dihydroorotate dehydrogenase (quinone)): enables, IEA
- HP (haptoglobin): enables, IEA

Identifier: GO:0106430
Parent terms: is a dihydroorotate dehydrogenase activity; is a oxidoreductase activity, acting on the CH-CH group of donors, quinone or related compound as acceptor
